# IKZF1

Organism: Homo sapiens
Source: miEAA, miRTarBase mature

microRNAs (4):
- hsa-miR-19a-3p
- hsa-miR-19b-3p
- hsa-miR-26b-5p
- hsa-miR-92a-3p
